GAD Gene-Disease Associations
Organism: Homo sapiens
Source: Harmonizome
Gene-disease associations curated from genetic association studies

ITPA (anemia; hepatitis c, chronic; disease cluster belonging to disease group unknown (Genetic Association Database))
CYP1B1, CYP2E1, GSTP1, TP53 (carcinoma, squamous cell; head and neck neoplasms; tobacco use disorder; disease cluster belonging to disease group cancer (Genetic Association Database))
ESR1, ESR2 (hormone replacement therapy; Therapeutic use of hormones to alleviate the effects of hormone deficiency. (Experimental Factor Ontology, EFO_0003961))
CAT, SOD2, SOD3 (asbestosis;; A pneumoconiosis caused by inhalation and retention of asbestos fibers. (Human Disease Ontology, DOID_10320))
HLA-DQB1, HLA-DRB1 (anemia, sickle cell; osteomyelitis; disease cluster belonging to disease group hematological (Genetic Association Database))
F7, F8, F9, TNF (ahg deficiency disease; hemophilia a; hemophilia b; hemorrhage; disease cluster belonging to disease group hematological (Genetic Association Database))
HFE (diabetes mellitus type ii; diabetes mellitus, type 2; hemochromatosis; insulin resistance; disease cluster belonging to disease group metabolic (Genetic Association Database))
IQGAP2, UCP1 (hearing impairment; A decreased magnitude of the sensory perception of sound. (Human Phenotype Ontology, HP_0000365))
CXCL8 (stomach cancer; gastric ulcer; gastritis; duodenal ulcer; disease cluster belonging to disease group cancer (Genetic Association Database))
IL6 (arthritis, rheumatoid; corneal diseases; dry eye syndromes; disease cluster belonging to disease group immune (Genetic Association Database))
NOD2 (cardiovascular diseases; delayed graft function; kidney diseases; postoperative complications; disease cluster belonging to disease group cardiovascular (Genetic Association Database))
MTHFR, MTRR (lymphoma, large b-cell, diffuse; lymphoma, non-hodgkin; lymphoma, t-cell; disease cluster belonging to disease group cancer (Genetic Association Database))
ADH1B, ALDH2, CYP2E1 (hepatitis, acute alcoholic; disease cluster belonging to disease group other (Genetic Association Database))
ACE (coronary artery bypass graft surgery; disease cluster belonging to disease group cardiovascular (Genetic Association Database))
CYP1A1 (carcinoma, squamous cell; mouth neoplasms; precancerous conditions; squamous cell carcinoma; disease cluster belonging to disease group cancer (Genetic Association Database))
CALU (acute coronary syndrome; calcinosis; coronary artery disease; disease cluster belonging to disease group cardiovascular (Genetic Association Database))
APOB, LDLR (apoplexy; fam hyperbetalipoproteinaemia; hyperlipoproteinemia type ii; peripheral vascular diseases; stroke; disease cluster belonging to disease group unknown (Genetic Association Database))
DRD4 (schizophrenia; personality traits; disease cluster belonging to disease group psych (Genetic Association Database))
ACHE (acute sensitivity to anti-acetylcholinesterases; disease cluster belonging to disease group other (Genetic Association Database))
APOE (alzheimer disease; alzheimer's disease; cardiovascular diseases; disease cluster belonging to disease group cardiovascular (Genetic Association Database))
BTD (biotinidase deficiency; A multiple carboxylase deficiency that involves a deficiency in biotinidase. (Human Disease Ontology, DOID_856))
APOA1 (triglycerides; hypercholesterolemia; disease cluster belonging to disease group metabolic (Genetic Association Database))
CYP2C9 (glucose; insulin secretion; disease cluster belonging to disease group metabolic (Genetic Association Database))
COL1A1, LRP5, TGFB1, VDR (fractures, bone; osteoporosis; spinal fractures; disease cluster belonging to disease group metabolic (Genetic Association Database))
TNF (alpha 1-antitrypsin deficiency; bronchitis, chronic; chronic bronchitis ; pulmonary disease, chronic obstructive; disease cluster belonging to disease group unknown (Genetic Association Database))
VDR (alveolar bone loss; periodontal attachment loss; periodontitis; disease cluster belonging to disease group unknown (Genetic Association Database))
FTO (diabetes mellitus, type 2; glucose intolerance; obesity; disease cluster belonging to disease group metabolic (Genetic Association Database))
WNT10B (fractures, spontaneous; hip fractures; osteoporosis, postmenopausal; spinal fractures; disease cluster belonging to disease group metabolic (Genetic Association Database))
MMP3 (carotid artery diseases; lupus erythematosus, systemic; disease cluster belonging to disease group cardiovascular (Genetic Association Database))
CYP1A1, EGFR, GSTM1, NFE2L2 (carcinoma, squamous cell; lung neoplasms; neoplasm of lung ; squamous cell carcinoma; disease cluster belonging to disease group cancer (Genetic Association Database))
